GO term: DNA strand displacement
Species: Homo sapiens
Database: Gene Ontology annotations
Description: The rejection of the broken 3' single-strand DNA molecule that formed heteroduplex DNA with its complement in an intact duplex DNA. The Watson-Crick base pairing in the original duplex is restored. The rejected 3' single-strand DNA molecule reanneals with its original complement to reform two intact duplex molecules.
Identifier: GO:0000732
Synonyms: strand displacement
Parent terms: is a DNA metabolic process; part of DNA recombination
Aspect: biological process
Evidence codes: IEA electronic annotation; ISS sequence or structural similarity; TAS traceable author statement

Genes annotated directly (1):
- RTEL1 (regulator of telomere elongation helicase 1): involved in, TAS; ISS (occurs in chromosome, telomeric region; part of telomeric loop disassembly); IEA
